# L-cystine L-cysteine-lyase (deaminating) activity

Organism: Mus musculus
Source: Gene Ontology annotations
Aspect: molecular function
Evidence codes: IDA direct assay; IEA electronic annotation; IMP mutant phenotype; ISO sequence orthology

Catalysis of the reaction: L-cystine + H2O = S-sulfanyl-L-cysteine + pyruvate + NH4+.

Genes annotated directly (1):
- Cth (cystathionine gamma lyase): enables, IMP PMID:19903941; IDA PMID:22244329; IEA; ISO

Identifier: GO:0044540
Parent terms: is a carbon-sulfur lyase activity
